Organism: Homo sapiens
Source: Enrichr library CellMarker Augmented 2021
Set type: marker genes of a cell type
Resource: http://biocc.hrbmu.edu.cn/CellMarker/

Genes (90):
- ADH7 (alcohol dehydrogenase 7 (class IV), mu or sigma polypeptide)
- AKAP14 (A-kinase anchoring protein 14)
- AMY1C (amylase alpha 1C)
- ANKRD66 (ankyrin repeat domain 66)
- APOBEC4 (apolipoprotein B mRNA editing enzyme catalytic polypeptide like 4)
- AQP5 (aquaporin 5)
- ATP12A (ATPase H+/K+ transporting non-gastric alpha2 subunit)
- BMP15 (bone morphogenetic protein 15)
- BPIFA1 (BPI fold containing family A member 1)
- BPIFA2 (BPI fold containing family A member 2)
- BPIFB1 (BPI fold containing family B member 1)
- BTG4 (BTG anti-proliferation factor 4)
- C11orf16 (chromosome 11 open reading frame 16)
- C11orf97 (chromosome 11 open reading frame 97)
- C1orf87 (chromosome 1 open reading frame 87)
- C6orf118 (chromosome 6 open reading frame 118)
- C7orf57 (chromosome 7 open reading frame 57)
- CAPSL (calcyphosine like)
- CATSPERD (catsper channel auxiliary subunit delta)
- CCDC190 (coiled-coil domain containing 190)
- CCDC60 (coiled-coil domain containing 60)
- CD164L2 (CD164 molecule like 2)
- CFAP100 (cilia and flagella associated protein 100)
- CFAP126 (cilia and flagella associated protein 126)
- CFAP141 (cilia and flagella associated protein 141)
- CFAP144 (cilia and flagella associated protein 144)
- CFAP276 (cilia and flagella associated protein 276)
- CFAP52 (cilia and flagella associated protein 52)
- CFAP73 (cilia and flagella associated protein 73)
- CFAP77 (cilia and flagella associated protein 77)
- CIMIP1 (ciliary microtubule inner protein 1)
- CIMIP6 (ciliary microtubule inner protein 6)
- CLXN (calaxin)
- CXCL17 (C-X-C motif chemokine ligand 17)
- CYP2A13 (cytochrome P450 family 2 subfamily A member 13)
- CYP2B7P (cytochrome P450 family 2 subfamily B member 7, pseudogene)
- CYP2F1 (cytochrome P450 family 2 subfamily F member 1)
- CYP2G2P (cytochrome P450 family 2 subfamily G member 2, pseudogene)
- CYP4B1 (cytochrome P450 family 4 subfamily B member 1)
- DNAH3 (dynein axonemal heavy chain 3)
- DNAI1 (dynein axonemal intermediate chain 1)
- DNAI2 (dynein axonemal intermediate chain 2)
- DRC1 (dynein regulatory complex subunit 1)
- DUOXA1 (dual oxidase maturation factor 1)
- DYNLRB2 (dynein light chain roadblock-type 2)
- EPPIN-WFDC6 (EPPIN-WFDC6 readthrough)
- FAM216B (family with sequence similarity 216 member B)
- FAM81B (family with sequence similarity 81 member B)
- FMO6P (flavin containing dimethylaniline monoxygenase 6, pseudogene)
- GAS2L2 (growth arrest specific 2 like 2)
- HSPD1P21 (heat shock protein family D (Hsp60) member 1 pseudogene 21)
- KRT4 (keratin 4)
- LDLRAD1 (low density lipoprotein receptor class A domain containing 1)
- LRRC71 (leucine rich repeat containing 71)
- LYPD2 (LY6/PLAUR domain containing 2)
- MAP3K19 (mitogen-activated protein kinase kinase kinase 19)
- MORN5 (MORN repeat containing 5)
- MROH9 (maestro heat like repeat family member 9)
- MS4A8 (membrane spanning 4-domains A8)
- MSMB (microseminoprotein beta)
- MUC5AC (mucin 5AC, oligomeric mucus/gel-forming)
- OR1M1 (olfactory receptor family 1 subfamily M member 1)
- OR7E122P (olfactory receptor family 7 subfamily E member 122 pseudogene)
- PLEKHG7 (pleckstrin homology and RhoGEF domain containing G7)
- RNF7P1 (ring finger protein 7 pseudogene 1)
- SCGB1A1 (secretoglobin family 1A member 1)
- SCGB2A1 (secretoglobin family 2A member 1)
- SCGB3A1 (secretoglobin family 3A member 1)
- SERPINB11 (serpin family B member 11)
- SERPINB13 (serpin family B member 13)
- SERPINB3 (serpin family B member 3)
- SERPINB4 (serpin family B member 4)
- SNTN (sentan, cilia apical structure protein)
- SPAG6 (sperm associated antigen 6)
- SPATS1 (spermatogenesis associated serine rich 1)
- SPMIP6 (sperm microtubule inner protein 6)
- SRD5A2 (steroid 5 alpha-reductase 2)
- STOML3 (stomatin like 3)
- TEKT1 (tektin 1)
- TEX26 (testis expressed 26)
- TMEM190 (transmembrane protein 190)
- TTC29 (tetratricopeptide repeat domain 29)
- TTLL10 (tubulin tyrosine ligase like 10)
- TUBA4B (tubulin alpha 4b)
- UGT2A2 (UDP glucuronosyltransferase family 2 member A2)
- VWA3B (von Willebrand factor A domain containing 3B)
- WDR38 (WD repeat domain 38)
- WFDC2 (WAP four-disulfide core domain 2)
- WFDC6 (WAP four-disulfide core domain 6)
- ZNF474 (zinc finger protein 474)

Gene set: Clara cell:Lung
